# import into nucleus (GO:0051170)

Organism: Drosophila melanogaster
Source: FlyEnrichr library GO Biological Process GeneRIF
Set type: genes linked to the term through PubMed papers that mention both

Genes (15):
AGO3, aub, dl, hpo, Kap-alpha1, Lpin, msk, polo, Rel, sbr, schlank, Tg, tim, tor, yki
